# PMC4496176-oncotarget-06-8687-s003.xls-prostate Up-Regulated-05212 Pancreatic Cancer 38

Organism: Homo sapiens
Source: Enrichr library Rummagene signatures
Set type: gene sets mined from supplementary tables of open-access papers
Resource: https://rummagene.com/

Labelled up (25):
PITX2 MSX1 AIRE PAX5 NFE2 SP3 GFI1B FOXD1 MAX GLI1 AR HOXA7 TAL1 XBP1 FOXL1 SP1 GZF1 STAT5B HES1 TRIM63 VDR USF2 STAT1 STAT3 RBPJ

Study: PMC4496176
